# hereditary spastic paraplegia 48

Organism: Homo sapiens
Source: Rat Genome Database disease ontology annotations
Evidence codes: IAGP association of genotype and phenotype; ISS sequence or structural similarity

A hereditary spastic paraplegia that has material basis in mutation in the AP5Z1 gene on chromosome 7p22.1.

Genes annotated directly (1):
- AP5Z1 (adaptor related protein complex 5 subunit zeta 1): IAGP from ClinVar; IAGP from OMIM; IAGP from ClinVar PMID:16199547; 10 more

Identifier: DOID:0110800
Synonyms: autosomal recessive spastic paraplegia 48; autosomal recessive spastic paraplegia type 48; spastic paraplegia 48; SPG48
Parent terms: is a autosomal recessive disease; is a hereditary spastic paraplegia
